peptidoglycan binding
Arabidopsis thaliana, Gene Ontology annotations

Interacting selectively and non-covalently, in a non-covalent manner, with peptidoglycan, any of a class of glycoconjugates found in bacterial cell walls.

Identifier: GO:0042834
Parent terms: is a glycosaminoglycan binding
Aspect: molecular function
Evidence codes: IBA biological aspect of ancestor; IDA direct assay

Genes annotated directly (2):
- LYM1 (lysm domain GPI-anchored protein 1 precursor): enables, IDA PMID:22106285; IBA
- LYM3 (Peptidoglycan-binding LysM domain-containing protein): enables, IDA PMID:22106285; IBA
